Gene set: PMC6556902 F2
Species: Homo sapiens
Database: Enrichr library PFOCR Pathways 2023
Study: PMC6556902
Set type: genes read from a pathway figure of a published paper
Resource: https://pfocr.wikipathways.org/

Genes (52):
ACVR2B, AGRN, ATR, BLM, BMAL1, BMP4, BMP5, BMP6, CALM1, CALM2, CAMK2D, CAMK2G, CHEK1, CLOCK, CLSPN, CPXM1, CRY2, FHOD1, FLT3, FYN, HNMT, IL19, IL1B, IL20, IL20RB,
IL22RA1, ILK, KCNN4, KHDRBS1, KHDRBS2, MAP3K6, MATK, MCM2, NOG, NPHS2, PLXND1, PTEN, PTK6, RAPSN, SFN, SMAD1, STAP2, SYT13, TIPIN, UTRN, WNK4, YWHAB, YWHAE, YWHAG, YWHAQ,
YWHAQ-PS3, YWHAZ
